# UAUACGA

Organism: Rattus norvegicus
Source: miEAA, miRBase Seed family mature

microRNAs (1):
rno-let-7d-3p
